Organism: Xenopus laevis
Source: Gene Ontology annotations
Aspect: biological process
Evidence codes: IEA electronic annotation; ISS sequence or structural similarity

Genes annotated directly (4):
- dgcr8.L (DGCR8 microprocessor complex subunit L homeolog): acts upstream of or within, IEA
- pus10.S (pseudouridine synthase 10 S homeolog): acts upstream of or within, ISS
- srrt.L (serrate, RNA effector molecule L homeolog): acts upstream of or within, ISS
- srrt.S (serrate, RNA effector molecule S homeolog): acts upstream of or within, ISS

GO term: primary miRNA processing
A process involved in the conversion of a primary microRNA transcript into a pre-microRNA molecule.
Identifier: GO:0031053
Synonyms: pri-miRNA processing; primary microRNA processing; primary miRNA modification
Parent terms: is a miRNA processing
